Organism: Danio rerio
Source: ZFIN single-gene phenotypes, by affected structure or process
Aspect: zebrafish anatomy

Genes whose perturbation gives this phenotype (3):
- nr2f5 (nuclear receptor subfamily 2, group F, member 5): (decreased amount) nr2f5<ci3000/ci3000> ZDB-PUB-221115-47
- polr1a (RNA polymerase I subunit A): (decreased distribution) polr1a<hi3639Tg/hi3639Tg> ZDB-PUB-180512-7
- rgs2 (regulator of G protein signaling 2): (decreased amount) TU + MO1-rgs2 ZDB-PUB-161217-11

Phenotype: ectomesenchyme
Portion of tissue that develops from the cranial neural crest and which cells populate a series of pharyngeal arches from which develops the support skeleton of the jaw and gills.
Identifier: ZFA:0005771
Parent terms: is a anatomical entity; is a portion of tissue
